Guillain-Barre syndrome
Rattus norvegicus, Rat Genome Database disease ontology annotations

An autoimmune disease of peripheral nervous system that causes body's immune system to attack part of the peripheral nervous system.

Identifier: DOID:12842
Synonyms: acute autoimmune neuropathies; Acute Autoimmune Neuropathy; Acute Infectious Polyneuritis; acute infective polyneuritis; Acute Inflammatory Demyelinating Polyradiculoneuropathy; acute inflammatory demyelinating polyradiculopathy
Parent terms: is a autoimmune disease of peripheral nervous system; is a syndrome; is a polyradiculoneuropathy
Evidence codes: ISO sequence orthology; ISS sequence or structural similarity

Genes annotated directly (9):
- Cst3 (cystatin C): ISO PMID:11134381
- Cd86 (CD86 molecule): ISS from MouseDO
- Apoa4 (apolipoprotein A4): ISO PMID:18343991
- Gdnf (glial cell derived neurotrophic factor): ISO PMID:9853108
- Ccl2 (C-C motif chemokine ligand 2): disease progression, ISO PMID:12507779
- Aire (autoimmune regulator): ISS from MouseDO
- Hcrt (hypocretin neuropeptide precursor): ISO PMID:15623725
- Ctsb (cathepsin B): ISO PMID:11134381
- Pmp22 (peripheral myelin protein 22): ISO from CTD; ISO from OMIM; ISO from ClinVar PMID:20516806
